Organism: Homo sapiens
Source: Probes & Drugs

Targets (16):
- GABRA1 (gamma-aminobutyric acid type A receptor subunit alpha1): biochemical pActivity 5.0
- GABRA2 (gamma-aminobutyric acid type A receptor subunit alpha2): biochemical pActivity 4.53
- GABRA3 (gamma-aminobutyric acid type A receptor subunit alpha3): biochemical pActivity 4.53
- GABRA4 (gamma-aminobutyric acid type A receptor subunit alpha4): biochemical pActivity 4.53
- GABRA5 (gamma-aminobutyric acid type A receptor subunit alpha5): biochemical pActivity 4.53
- GABRA6 (gamma-aminobutyric acid type A receptor subunit alpha6): biochemical pActivity 4.53
- GABRB1 (gamma-aminobutyric acid type A receptor subunit beta1): biochemical pActivity 4.53
- GABRB2 (gamma-aminobutyric acid type A receptor subunit beta2): biochemical pActivity 4.53
- GABRB3 (gamma-aminobutyric acid type A receptor subunit beta3): biochemical pActivity 5.0
- GABRD (gamma-aminobutyric acid type A receptor subunit delta): biochemical pActivity 4.53
- GABRE (gamma-aminobutyric acid type A receptor subunit epsilon): biochemical pActivity 4.53
- GABRG1 (gamma-aminobutyric acid type A receptor subunit gamma1): biochemical pActivity 4.53
- GABRG2 (gamma-aminobutyric acid type A receptor subunit gamma2): biochemical pActivity 5.0
- GABRG3 (gamma-aminobutyric acid type A receptor subunit gamma3): biochemical pActivity 4.53
- GABRP (gamma-aminobutyric acid type A receptor subunit pi): biochemical pActivity 4.53
- GABRQ (gamma-aminobutyric acid type A receptor subunit theta): biochemical pActivity 4.53

Compound: ORG-25435
